# Myoepithelial cell:Parotid Gland

Organism: Homo sapiens
Source: Enrichr library CellMarker Augmented 2021
Set type: marker genes of a cell type
Resource: http://biocc.hrbmu.edu.cn/CellMarker/

Genes (100):
ADAMTS2 ADCYAP1R1 ADGRL3 ANGPTL2 ANK2 ANOS1 BOC CADM3 CCDC8 CDH11 COL11A1 COL14A1 COL1A2 COL22A1 COL4A1 COL4A2 CRMP1 CSRP2 CXCL12 CYYR1 DCLK1 DKK3 DOK5 DPYSL3 DZIP1
EDNRA EDNRB EFS EMILIN3 FBXL7 FEZ1 FIBIN FNDC1 FRZB FSTL1 GAS1 GJA1 GLI3 GPC4 HTRA1 ID4 IGDCC4 IGFBP5 KDR LGI2 LRCH2 MAGEL2 MEGF10 MMP2 MN1
MXRA5 NDN NFASC NOTCH3 NRP2 NTM NUDT10 OLFML3 PAMR1 PCDH18 PCDHGB7 PDGFRA PDLIM4 PDPN PDZRN3 PLPP3 PLTP POSTN PREX2 PTN PTPRD PTPRZ1 RASL12 RBP1 RUNX1T1
SALL1 SDC2 SEMA5B SFRP1 SFRP2 SLC1A3 SLIT2 SNCAIP SPARC SULF1 SYNDIG1 TCEAL7 TENM4 THBS2 THY1 TIMP3 TMEM200C TMEM47 TNC TSPAN11 UNC5B VANGL2 WNT5A ZNF423 ZNF532
